hsa-miR-3923
Homo sapiens, Harmonizome dataset TargetScan Predicted Nonconserved microRNA Targets

Link: http://www.targetscan.org/cgi-bin/targetscan/vert_70/targetscan.cgi?mirg=hsa-miR-3923
Set type: microRNA
Association: target gene-microRNA associations predicted using nonconserved miRNA seed sequences
Measurement: association by computational motif search

Genes (185):
ZNF674, RPL7L1, PKN2, MARS2, WASHC5, GRAP2, AGPS, UCKL1, CASP12, HDX, CPED1, MAP3K7CL, PARPBP, SPTLC1, SLC22A10, ODAM, C5orf34, GJB7, CCDC89, SPG11, LTV1, RNF41, KRAS, DPPA3, NDUFAF4,
FAM151B, LDLRAD2, PAPSS1, HTATSF1, NBEA, FNIP1, TMEM267, ZNF554, KLHL42, EIF5A2, TSPYL1, MSR1, SOSTDC1, SLC25A32, TRIP11, SLC26A5, SAMD13, MAPDA, C19orf12, NEK2, ZSWIM7, USP25, PABIR2, RADX, KCNJ13,
KL, SF3A3, ABCA1, OXR1, MAN2A2, ADAMDEC1, KDM4E, ADAMTS19, MFSD1, CHRNA5, SP100, KRT4, ZNF680, MLF1, WDR5B, GRIA4, TRIM33, TIMCC, UBXN2B, INTS14, AMIGO2, FAM177A1, TMEM245, TUSC1, SMC1B,
STK17A, GORAB, FASTKD3, FBXO28, MCMDC2, PCDHA10, ZNF253, ZIC5, PCDHA9, PCDHA8, PCDHA5, PCDHA4, PCDHA7, PCDHA1, PCDHA3, PCDHA2, PCDHA6, RIGI, PCDHAC2, WDR3, PCDHA13, PCDHA12, PCDHA11, PCDHAC1, MARK3,
TMEM132E-DT, CYBRD1, TBC1D23, PTPN22, SH3YL1, ZNF10, C6orf118, ZNF449, SPAG1, CAPRIN1, VBP1, TMPRSS4, MAPK6, KBTBD6, USP22, ADD3, NUP50, FXYD3, BNIP3, BRMS1L, SMCHD1, ASPH, NSL1, SLC45A2, IPO9,
IWS1, UQCC3, GRB7, TRIM23, VNN1, IPO11, GTF2B, HSPB8, OSBPL6, ZNF480, ERVV-1, DCTN6, TMEM200A, STK17B, ZNF283, CEACAM6, ABHD6, SLC7A2, COX17, MAN2A1, GALM, DORIP1, NKAIN2, UBE2J1, YPEL1,
CBX3, SBSPON, AAMP, DNAJB9, CD69, LANCL1, GOLGA1, DSC2, TBC1D8B, MAGOHB, GKN1, LNX1, CA13, SLC37A3, DNM1L, SYNJ1, BRWD1, VN1R1, ARHGEF39, PIP5K1B, PKIB, BTF3L4, CCSER1, HJV, SEPSECS,
KLHDC10, DNAJC10, PLEKHG1, MIMS1, PLS1, ZBTB21, CCDC9B, BTC, GPM6A, ACADSB
